Organism: Homo sapiens
Source: DSigDB
Evidence: text mining of abstracts

Genes named with it (5):
- EMCN (endomucin): PMID 19880425, 20557044, 21968653, 23951351, 21436238
- OPTN (optineurin): PMID 22424277, 24237337, 20442246, 23169223, 21934447, 22262081
- TLR2 (toll like receptor 2): PMID 23352460, 20087927, 20650880, 23700442, 22262081
- TLR3 (toll like receptor 3): PMID 23742880, 23673618, 23673618, 22065573, 22065573, 21526359
- TNF (tumor necrosis factor): PMID 21968540, 19381848, 19381848, 20650880, 23700442

Compound: cytidylic acid
